# COV434 OVARY

Organism: Homo sapiens
Source: Enrichr library Cancer Cell Line Encyclopedia
Set type: genes highly expressed in a cancer cell line relative to other lines
Resource: https://portals.broadinstitute.org/ccle/home

Genes (278):
A2M, ABCD2, ACTRT3, ADAM18, ADAM2, ADGRL3, ADIG, AHDC1, AKAP6, ANKAR, ARHGEF26, ARHGEF26-AS1, ARID5B, ART1, ATG4C, BARX1, BASP1-AS1, BMPR1B, BPGM, BPIFA2, C14orf180, C1QA, C6orf118, C7orf33, CA11,
CA3, CACNB1, CACNG8, CARMIL3, CC2D2B, CCDC121, CCDC27, CCL27, CCNJ, CD5L, CDH10, CHCT1, CHD9, CHODL, CHRNA1, CIMIP4, CNN1, CRYAB, CRYBB2, CSN1S2AP, CTRB2, CXCL13, CYLC1, DACH1, DIRAS1,
DIXDC1, DLG3, DNM3OS, DPF1, DSC1, DSG1, DSPP, DTNA, EIF3M, EIF4E, ELFN1, ENPP7, EPHA5, EPHA7, ERBB4, ERC1, FABP4, FAM170B, FAM238C, FAM9C, FER1L5, FGG, FOXN3, FSHB, FSHR,
FZD8, GALNT17, GALNT9, GARIN4, GARIN6, GCNT7, GLP1R, GOT1L1, GPC4, GPR37L1, GRM1, H1-8, HAPLN1, HBQ1, HDAC9, HEY1, HGF, HSD17B14, IGSF11-AS1, IREB2, ITPR1, KCNA10, KCNC3, KCNH7, KCNN1,
KERA, KIF21A, KIF9-AS1, KLF17, KLHL1, KPNA2, KRTAP10-11, LAG3, LILRA4, LILRB3, LILRB5, LIN28B, LINC00290, LINC00472, LINC02907, LMO3, LOC100129098, LOC100144602, LOC100287765, LOC100505555, LOC100505659, LOC100505697, LOC100505908, LOC100505930, LOC100505983,
LOC100506418, LOC100506553, LOC100506558, LOC100506642, LOC100506790, LOC100506874, LOC100507033, LOC100507419, LOC100507570, LOC100652965, LOC127841, LOC151760, LOC221122, LOC283875, LOC284688, LOC284788, LOC285441, LOC340094, LOC400752, LOC401068, LOC645431, LOC729570, LOC84931, LRTM2, MAGEA4,
MAP3K7, MED14, MEIOB, MEOX1, MIR1915HG, MIR99AHG, MKRN7P, MKX, MMRN1, MORN1, MTM1, MYADML2, MYH2, N4BP1, NAB1, NEBL, NFATC2, NKAIN2, NKAIN3, NLRP8, NMUR1, NPAS3, NPVF, NR2F1, NR2F1-AS1,
NR4A2, NR5A2, NRXN1, NTS, NUP93, NXF5, NXPH1, ONECUT3, OR2S2, OR4D1, OTOGL, PALM3, PATE1, PCDH9, PCDHA5, PCTP, PDE4D, PDX1, PDZRN4, PI15, PIM1, PLEKHG1, PPTC7, PRB1, PRDM16,
PRM1, PRRG4, PRSS12, PTCH1, PUM1, PZP, RAB8B, RAP2B, RAPGEF2, RASGEF1A, RASSF9, RDH10, RFX6, RGS5, RNASE4, RP11-165H20.1, RPS27L, RSPO2, SALL4, SAXO5, SAXO6, SCT, SEMA3E, SERTAD2, SFMBT1,
SFRP4, SGPP1, SIAH1, SKIDA1, SLC26A7, SLC6A11, SLC6A16, SLITRK5, SMPX, SNCB, SNORD8, SOFU1, SORBS1, SOX14, SOX17, SOX5, SPAG8, SPATA31F2P, SPATC1, SPMIP2, SRCIN1, SRP9, STMN2, SYCE1, SYNE2,
SYPL2, TAC1, TAC4, TCTN3, TECRL, TEK, TEX35, TMC1, TMEM100, TMEM272, TPPP2, TSSK4, TTC23L, TUB, USP6, USP9X, VGLL2, WNT8A, WT1, WT1-AS, WWC2-AS2, WWTR1-AS1, XAGE3, ZAN, ZFP64,
ZNF843, ZNF876P, ZPBP
